Organism: Homo sapiens
Source: Probes & Drugs

Targets (15):
- ABCB11 (ATP binding cassette subfamily B member 11): biochemical pActivity 4.75
- HTR1A (5-hydroxytryptamine receptor 1A): biochemical pActivity 5.34
- OPRM1 (opioid receptor mu 1): biochemical pActivity 4.83
- PDE3A (phosphodiesterase 3A): biochemical pActivity 4.82
- PDE4D (phosphodiesterase 4D): biochemical pActivity 4.75
- PIK3C3 (phosphatidylinositol 3-kinase catalytic subunit type 3): biochemical pActivity 5.68
- PIK3CA (phosphatidylinositol-4,5-bisphosphate 3-kinase catalytic subunit alpha): inhibitor; biochemical pActivity 6.09; cellular pActivity 5.57
- PIK3CB (phosphatidylinositol-4,5-bisphosphate 3-kinase catalytic subunit beta): inhibitor; biochemical pActivity 6.25; cellular pActivity 6.25
- PIK3CD (phosphatidylinositol-4,5-bisphosphate 3-kinase catalytic subunit delta): biochemical pActivity 8.12; cellular pActivity 8.7
- PIK3CG (phosphatidylinositol-4,5-bisphosphate 3-kinase catalytic subunit gamma): inhibitor; biochemical pActivity 7.05; cellular pActivity 7.05
- PIK3R1 (phosphoinositide-3-kinase regulatory subunit 1): biochemical pActivity 5.7
- PIK3R2 (phosphoinositide-3-kinase regulatory subunit 2): biochemical pActivity 6.24
- PRKDC (protein kinase, DNA-activated, catalytic subunit): biochemical pActivity 5.17
- PTGS1 (prostaglandin-endoperoxide synthase 1): biochemical pActivity 5.3
- SLC6A3 (solute carrier family 6 member 3): biochemical pActivity 5.02

Compound: IDELALISIB
